Organism: Homo sapiens
Source: Harmonizome dataset PFOCR Pathway Figure Associations 2024
Set type: pathway
Association: protein-pathway associations extracted from figures in published literature
Measurement: association by literature curation

Genes (10):
LEF1 BAX RNF43 FGFR1 FGF5 HGF NOTUM CTNNB1 DKK2 WAS

Set: PMC11172217__F10
FGF5 promoting secondary hair follicle growth (Pathway Figure Optical Character Recognition, )
Study: PMC11172217
Link: https://pfocr.wikipathways.org/figures/PMC11172217__F10.html
